Organism: Homo sapiens
Source: Harmonizome dataset GeneRIF Biological Term Annotations
Set type: biological term
Association: gene-biological term associations from literature-supported statements describing functions of genes
Measurement: association by literature curation

Genes (33):
ABCA1, APOA1, APOA5, BMI1, CD24, CD44, ERG, ERI2, F8, FCGR2A, FLT3, GAD2, HDLC3, HDLCQ2, HSF1, IGF1, IGF2, IL4, LEPR, LPL, MME, PIK3R3, PLK1, SALL4, SENP6,
SENP7, SNRPD3, SUMO1, SUMO2, SUMO3, TNFRSF13B, TRPM1, ZEB2

Gene list: subclass
